GOBP_REGULATION_OF_VESICLE_MEDIATED_TRANSPORT
Homo sapiens, MSigDB 2026.2.Hs, GO biological process

regulation of vesicle-mediated transport

Exact source: GO:0060627

Members (399):
AAK1, ABCA2, ABCA3, ABHD17A, ACSL3, ACTN2, ADGRE2, ADIPOQ, ADORA3, ADRA2A, AHI1, AKAP5, ALDH7A1, ANGPT1, ANKRD13A, ANKRD13B, ANKRD13D, ANKRD27, ANXA1, ANXA13, ANXA2, ANXA2P2, AP1G1, AP2M1, APELA,
APLN, APLNR, APOA5, APOC1, APOC2, APOC3, APP, ARAP1, ARC, ARF1, ARF6, ARFIP1, ARHGAP1, ARHGAP44, ARHGAP8, ARHGDIA, ARRB1, ARRB2, ATAD1, ATP13A2, ATP2C1, ATP9A, ATXN2, B2M, BAIAP3,
BET1L, BICD1, BMP2K, BSN, C2CD5, C3, C9orf72, CACNA1B, CACNB4, CADPS, CADPS2, CALM3, CARTPT, CASK, CASP3, CAV3, CBARP, CBL, CCDC32, CCL19, CCL21, CCR2, CCR7, CD160, CD177,
CD300A, CD63, CD84, CDK5, CEACAM1, CHMP2A, CHMP3, CLASP1, CLASP2, CLN3, CLU, CNST, CPLANE2, CPLX1, CPLX2, CPLX3, CPLX4, CSK, CSPG5, DAB2, DENND10, DGKD, DKK1, DLG4, DNAJC13,
DNAJC5, DOC2A, DOC2B, DOP1B, DRD2, DRD4, DTNBP1, DVL1, DYNC1LI1, EFNB2, EGF, EHD1, EHD2, EIPR1, EXPH5, EZR, F2RL1, FBXL20, FBXO45, FCGR2B, FERRY3, FES, FGA, FGB, FGG,
FGR, FLOT1, FMR1, GAB2, GAS1, GATA1, GATA2, GNAI2, GPR151, GPX5, GREM1, GRIPAP1, GSG1L, H1-1, HAMP, HAP1, HFE, HGS, HIP1, HIP1R, HLA-F, HPCA, HYAL3, IFNG, IL1RAPL1,
IL4, INPP5F, INSR, IQSEC1, IQSEC2, IQSEC3, ITGAM, ITGB2, ITGB3, ITSN1, KCNB1, KLRC2, LAMP1, LDLRAP1, LGALS9, LGI3, LPAR1, LRP1, LRPAP1, LRRK2, LYN, LYPLA1, LYPLAL1, LYSET, MAGI2,
MAP2K1, MAP2K2, MAPK1, MAPK3, MBTPS1, MC5R, MDM2, MICAL1, MIR17, MIR185, MIR199A1, MIR205, MIR27B, MKLN1, MON2, MSN, MTMR2, MTMR4, NCDN, NCKAP1L, NDRG4, NECAB2, NEDD4L, NEU3, NF2,
NLGN1, NPY, NRG1, NRP1, NSF, NTF3, NUMB, OPHN1, P2RX1, P2RY1, PCSK9, PDCD6IP, PDPK1, PGAP1, PICALM, PICK1, PIK3CB, PIP5K1C, PKDCC, PLA2G3, PLA2G4E, PLCG2, PLD1, PLD2, PLLP,
PLS3, POMC, POPDC1, PPFIA2, PPP3CA, PPP3R1, PPT1, PREPL, PRKAA1, PRKAR1B, PRKCA, PRKCB, PRKCG, PRKN, PROM2, PRRT2, PSEN1, PTPN23, RAB11A, RAB11B, RAB11FIP3, RAB15, RAB21, RAB25, RAB26,
RAB27A, RAB27B, RAB29, RAB2B, RAB33B, RAB37, RAB3A, RAB3B, RAB3D, RAB3GAP1, RAB5A, RAB7A, RAB9A, RABEP1, RAC1, RAC2, RACK1, RALA, RAP1A, RAP1B, RAP1BL, RAPGEF4, RDX, REST, RIMBP2,
RIMS1, RIMS2, RIMS3, RIMS4, RIN3, RINT1, RNF139, RNF216, RPH3A, RPH3AL, RSC1A1, RSPO1, RUFY4, S100A10, SAR1A, SAR1B, SCAMP5, SCFD1, SCRN1, SDC1, SDC4, SDCBP, SEC13, SEC24A, SEC24B,
SEC24C, SEC24D, SEC31A, SEC31B, SELE, SEPTIN1, SEPTIN4, SEPTIN5, SERPINE1, SFRP4, SGIP1, SH3GL3, SH3TC2, SHISA5, SLC30A8, SLC4A8, SMAP1, SMCR8, SMPD3, SNAP91, SNAPIN, SNCA, SNF8, SNX12, SNX3,
SNX4, SORL1, SPHK1, SPHK2, SPI1, SRC, STAM, STX18, STX1A, STX4, STXBP1, STXBP2, STXBP3, STXBP5, STXBP6, SUSD4, SV2B, SV2C, SYK, SYN1, SYT1, SYT10, SYT11, SYT12, SYT13,
SYT15, SYT17, SYT2, SYT3, SYT4, SYT5, SYT6, SYT7, SYT8, SYT9, SYTL4, TAC1, TAMALIN, TBC1D20, TBC1D5, TF, TNK2, TPCN2, TRPV6, TSG101, UBQLN2, UNC119, UNC13D, USH1G, USP46,
USP6, USP7, VAC14, VAMP2, VAMP4, VAMP7, VAMP8, VEGFA, VPS11, VPS18, VPS4A, VPS4B, VTN, WASL, WDR41, WDR44, WDR54, WNT3A, WNT7A, YIPF5, ZDHHC2, ZNRF1, ZNRF2, ZP3
